# NADH dehydrogenase (ubiquinone) activity (GO:0008137)

Organism: Mus musculus
Source: miEAA, GO Annotations indirect mature

microRNAs (4):
- mmu-miR-541-5p
- mmu-miR-340-5p
- mmu-miR-301b-3p
- mmu-miR-423-3p
